heat sensitivity: increased (part 9 of 10)
Saccharomyces cerevisiae S288C, Saccharomyces Genome Database phenotype annotations

Sensitivity to temperatures that are higher than optimal growth temperature.

Child terms with annotated genes: heat sensitivity: increased (hydrogen peroxide) (1); heat sensitivity: increased (2-deoxy-D-glucose) (1); heat sensitivity: increased (ricinoleic acid) (1); heat sensitivity: increased (glycerol) (1); heat sensitivity: increased ((1->6)-beta-D-glucan) (1); heat sensitivity: increased (glucitol) (1); heat sensitivity: increased (radicicol) (1)

Genes whose perturbation gives this phenotype, continued:
- DNA2: conditional, classical genetics, elevated temperature (37°C), severe growth defect; growth partially by slowing growth with 20 mM hydroxyurea treatment or switchi PMID:11452032; conditional, classical genetics, elevated temperature (37°C), severe growth defect PMID:11452032; conditional, classical genetics, elevated temperature (34°C) PMID:16537895; 2 more
- RAM1: null, homozygous diploid, systematic mutation set, elevated temperature (37°C) PMID:18780730; null, systematic mutation set, elevated temperature (37°C) PMID:19638689; null, systematic mutation set, elevated temperature (39°C), strong heat-sensitivity; absence of growth PMID:20398213
- OCA5: null, homozygous diploid, systematic mutation set, elevated temperature (37°C) PMID:18780730
- PFU1 (Pfu1p): overexpression, systematic mutation set, elevated temperature (39°C), exacerbates toxicity PMID:27693355
- ALG1: conditional, classical genetics, elevated temperature (36°C) PMID:7037780
- PFD1: null, homozygous diploid, systematic mutation set, elevated temperature (37°C) PMID:18780730; null, systematic mutation set, elevated temperature (39°C), strong heat-sensitivity; absence of growth PMID:20398213
- PIL1: reduction of function, systematic mutation set, elevated temperature (42°C) PMID:34663920; reduction of function, systematic mutation set, elevated temperature (37°C) PMID:34663920
- ORC2: conditional, classical genetics PMID:7774008; conditional, classical genetics, elevated temperature (37°C), growth defect PMID:18211918
- LSM6: null, classical genetics, elevated temperature (37°C) PMID:10428970; null, homozygous diploid, systematic mutation set, elevated temperature (37°C) PMID:18780730; null, systematic mutation set, elevated temperature (37°C) PMID:19638689; 1 more
- PTA1: conditional, large-scale survey, elevated temperature (37°C), no growth PMID:18439903; conditional, classical genetics, elevated temperature (39°C) PMID:19188448
- DBP5: conditional, classical genetics, elevated temperature (37°C) PMID:19805289; reduction of function, classical genetics, elevated temperature (33°C) PMID:22963203
- YGL072C: null, systematic mutation set, elevated temperature (37°C) PMID:19638689; null, systematic mutation set, elevated temperature (39°C), strong heat-sensitivity; absence of growth PMID:20398213
- RIM21: null, homozygous diploid, systematic mutation set, elevated temperature (37°C) PMID:18780730
- STN1: reduction of function, classical genetics, elevated temperature (37°C), leaky; severe growth defect rather than a total growth arrest PMID:9042864; reduction of function, classical genetics, elevated temperature (36°C), substantial growth impaired at 36°C, with reduced viability at 34 and 36°C PMID:22377634; reduction of function, classical genetics, elevated temperature (34-36°C), growth defect at 30°C, and severely affected at 34-36°C PMID:22377634
- TFC3: null, heterozygous diploid, systematic mutation set, elevated temperature (37°C) PMID:18780730
- THP1: null, classical genetics, elevated temperature (37°C) PMID:12411502; null, homozygous diploid, systematic mutation set, elevated temperature (37°C) PMID:18780730
- RPS16A: null, homozygous diploid, systematic mutation set, elevated temperature (37°C) PMID:18780730; null, systematic mutation set, elevated temperature (39°C), weak heat-sensitivity; formation of smaller colonies than WT PMID:20398213
- RPS21A: null, homozygous diploid, systematic mutation set, elevated temperature (37°C) PMID:18780730
- RIB5: conditional, large-scale survey, elevated temperature (34°C), no growth; slow growth at other temperatures PMID:18439903
- ATP6: reduction of function, classical genetics, glucose PMID:37083953
- RPL35A: null, homozygous diploid, systematic mutation set, elevated temperature (37°C) PMID:18780730; null, systematic mutation set, elevated temperature (39°C), strong heat-sensitivity; absence of growth PMID:20398213
- SLM5: null, homozygous diploid, systematic mutation set, elevated temperature (37°C) PMID:18780730
- NAS6: overexpression, systematic mutation set, elevated temperature (39°C), exacerbates toxicity PMID:27693355
- PKH1: null, homozygous diploid, systematic mutation set, elevated temperature (37°C) PMID:18780730
- RPB2: conditional, classical genetics, elevated temperature (36°C) PMID:2406558; reduction of function, systematic mutation set, elevated temperature (37°C) PMID:34663920; reduction of function, systematic mutation set, elevated temperature (39°C) PMID:34663920; 1 more
- MGM101: null, homozygous diploid, systematic mutation set, elevated temperature (37°C) PMID:18780730
- PET111: null, homozygous diploid, systematic mutation set, elevated temperature (37°C) PMID:18780730
- YNR068C: null, systematic mutation set, elevated temperature (37°C) PMID:19638689
- BUB3: null, homozygous diploid, systematic mutation set, elevated temperature (37°C) PMID:18780730; null, systematic mutation set, elevated temperature (39°C), strong heat-sensitivity; absence of growth PMID:20398213
- DOA4: null, classical genetics, elevated temperature (37°C) PMID:11076031; null, homozygous diploid, systematic mutation set, elevated temperature (37°C) PMID:18780730; null, systematic mutation set, elevated temperature (39°C), strong heat-sensitivity; absence of growth PMID:20398213
- POP1: conditional, classical genetics, elevated temperature (37°C) PMID:7926742; conditional, classical genetics, elevated temperature (37°C) PMID:16618965
- SEC66: null, classical genetics PMID:8257795; null, homozygous diploid, systematic mutation set, elevated temperature (37°C) PMID:18780730; null, systematic mutation set, elevated temperature (37°C) PMID:19638689; 1 more
- MSS4: conditional, classical genetics, elevated temperature (37.5°C) PMID:9624177; conditional, classical genetics, elevated temperature (37°C) PMID:9624178; conditional, classical genetics, elevated temperature (38°C) PMID:11854411
- UBP6: null, systematic mutation set, elevated temperature (39°C), weak heat-sensitivity; formation of smaller colonies than WT PMID:20398213
- SCH9: null, homozygous diploid, systematic mutation set, elevated temperature (37°C) PMID:18780730
- YKE2: null, homozygous diploid, systematic mutation set, elevated temperature (37°C) PMID:18780730; null, systematic mutation set, elevated temperature (37°C) PMID:19638689; null, systematic mutation set, elevated temperature (39°C), strong heat-sensitivity; absence of growth PMID:20398213
- UTP8: conditional, large-scale survey, elevated temperature (37°C), no growth PMID:18439903
- STP4: null, homozygous diploid, systematic mutation set, elevated temperature (37°C) PMID:18780730
- MSS51: null, homozygous diploid, systematic mutation set, elevated temperature (37°C) PMID:18780730
- CIC1: conditional, classical genetics, elevated temperature (37°C) PMID:11500370
- VID28: null, systematic mutation set, elevated temperature (39°C), weak heat-sensitivity; formation of smaller colonies than WT PMID:20398213
- DEP1: null, systematic mutation set, elevated temperature (37°C) PMID:19638689; null, systematic mutation set, elevated temperature (39°C), medium heat-sensitivity PMID:20398213
- IRC25: null, classical genetics, elevated temperature (37°C), mild heat sensitivity PMID:18278055; null, homozygous diploid, systematic mutation set, elevated temperature (37°C) PMID:18780730; null, systematic mutation set, elevated temperature (37°C) PMID:19638689
- MYO5: reduction of function, classical genetics, restrictive temperature (37°C), no growth; myo3Δ background PMID:16478726
- AIM21: null, systematic mutation set, elevated temperature (39°C), weak heat-sensitivity; formation of smaller colonies than WT PMID:20398213
- PHO85: null, systematic mutation set, elevated temperature (39°C), strong heat-sensitivity; absence of growth PMID:20398213
- RPA14 (DNA-directed RNA polymerase I subunit RPA14): null, classical genetics, elevated temperature (38°C) PMID:7768955; null, homozygous diploid, systematic mutation set, elevated temperature (37°C) PMID:18780730
- RAT1: conditional, classical genetics, elevated temperature (37°C) PMID:1628825
- SMI1: null, classical genetics, elevated temperature (38°C) PMID:16362369; null, homozygous diploid, systematic mutation set, elevated temperature (37°C) PMID:18780730; null, systematic mutation set, elevated temperature (37°C) PMID:19638689
- MCM7: conditional, homozygous diploid, elevated temperature (37°C) PMID:2044962
- ERG10: null, classical genetics, elevated temperature (33°C) PMID:200835
- VPS20: null, homozygous diploid, systematic mutation set, elevated temperature (37°C) PMID:18780730; null, classical genetics, elevated temperature (37°C) PMID:18806212
- SRO9: null, homozygous diploid, systematic mutation set, elevated temperature (37°C) PMID:18780730
- HIR3: null, homozygous diploid, systematic mutation set, elevated temperature (37°C) PMID:18780730
- SNT1 (Snt1p): null, homozygous diploid, systematic mutation set, elevated temperature (37°C) PMID:18780730
- SAM35: conditional, classical genetics, elevated temperature (37°C) PMID:15067005; conditional, classical genetics, elevated temperature (37°C) PMID:17978093
- CAP1: null, homozygous diploid, systematic mutation set, elevated temperature (37°C) PMID:18780730
- MAS2: conditional, classical genetics, elevated temperature (37°C) PMID:6235522
- VRP1: conditional, classical genetics PMID:9742397; null, homozygous diploid, systematic mutation set, elevated temperature (37°C) PMID:18780730; null, systematic mutation set, elevated temperature (39°C), strong heat-sensitivity; absence of growth PMID:20398213
- WSS1: null, homozygous diploid, systematic mutation set, elevated temperature (37°C) PMID:18780730
- IMG2: null, homozygous diploid, systematic mutation set, elevated temperature (37°C) PMID:18780730
- ADH3: null, homozygous diploid, systematic mutation set, elevated temperature (37°C) PMID:18780730
- SSN3: unspecified, classical genetics, elevated temperature (38°C), slow growth PMID:11139488; null, homozygous diploid, systematic mutation set, elevated temperature (37°C) PMID:18780730
- TRM1: null, classical genetics, elevated temperature (38°C) PMID:18314501; null, homozygous diploid, systematic mutation set, elevated temperature (37°C) PMID:18780730; null, systematic mutation set, elevated temperature (37°C) PMID:19638689
- HIR2: null, homozygous diploid, systematic mutation set, elevated temperature (37°C) PMID:18780730
- RML2 (mitochondrial 54S ribosomal protein uL2m RML2): null, homozygous diploid, systematic mutation set, elevated temperature (37°C) PMID:18780730
- NPL3: conditional, classical genetics, elevated temperature (34.5°C) PMID:10896665; null, homozygous diploid, systematic mutation set, elevated temperature (37°C) PMID:18780730; null, classical genetics, elevated temperature (37°C) PMID:19806183
- GPB2: null, systematic mutation set, elevated temperature (37°C) PMID:19638689; null, systematic mutation set, elevated temperature (39°C), medium heat-sensitivity PMID:20398213
- GCD10: conditional, classical genetics, elevated temperature (36°C) PMID:15145828
- TFB3: conditional, classical genetics, elevated temperature (37°C) PMID:10681587
- YOR379C: null, systematic mutation set, elevated temperature (39°C), strong heat-sensitivity; absence of growth PMID:20398213
- EMC1: null, classical genetics, elevated temperature (37°C) PMID:32494008
- SNF3 (glucose sensor): null, homozygous diploid, systematic mutation set, elevated temperature (37°C) PMID:18780730
- VPS45: null, homozygous diploid, systematic mutation set, elevated temperature (37°C) PMID:18780730; null, systematic mutation set, elevated temperature (37°C) PMID:19638689; null, systematic mutation set, elevated temperature (39°C), medium heat-sensitivity PMID:20398213
- STE12 (homeodomain family transcription factor STE12): overexpression, systematic mutation set, elevated temperature (39°C), exacerbates toxicity PMID:27693355
- CDC9: conditional, classical genetics, elevated temperature (36°C) PMID:17248617; conditional, classical genetics, elevated temperature (33°C) PMID:23824283
- REB1: conditional, large-scale survey, elevated temperature (34°C), no growth PMID:18439903
- SWR1 (chromatin-remodeling protein SWR1): null, homozygous diploid, systematic mutation set, elevated temperature (37°C) PMID:18780730
- PEX10: null, homozygous diploid, systematic mutation set, elevated temperature (37°C) PMID:18780730
- CTK1: null, systematic mutation set, elevated temperature (39°C), weak heat-sensitivity; formation of smaller colonies than WT PMID:20398213
- RRP46: reduction of function, classical genetics, elevated temperature (37°C) PMID:40246537
- CYC8: null, homozygous diploid, systematic mutation set, elevated temperature (37°C) PMID:18780730
- GPI19: conditional, large-scale survey, elevated temperature (32°C), no growth PMID:18439903
- VMA10: null, systematic mutation set, elevated temperature (37°C) PMID:16598687
- TIF6: null, heterozygous diploid, systematic mutation set, elevated temperature (37°C) PMID:18780730
- CDC73: null, classical genetics, elevated temperature (38°C) PMID:12395202; null, classical genetics, elevated temperature (38°C) | sorbitol (1 M) PMID:12395202; null, homozygous diploid, systematic mutation set, elevated temperature (37°C) PMID:18780730
- MRPL31: null, heterozygous diploid, systematic mutation set, elevated temperature (37°C) PMID:18780730
- PBN1: conditional, large-scale survey, elevated temperature (34°C), no growth PMID:18439903
- CHP1: null, homozygous diploid, systematic mutation set, elevated temperature (37°C) PMID:18780730; null, classical genetics, elevated temperature (37°C) PMID:38360885
- RPT5: reduction of function, classical genetics, elevated temperature (37°C) PMID:9724628
- ORC1: conditional, classical genetics, elevated temperature (37°C) PMID:16716188; conditional, classical genetics, elevated temperature (37°C), growth defect PMID:18211918; conditional, large-scale survey, elevated temperature (37°C), no growth PMID:18439903
- HMO1: null, homozygous diploid, systematic mutation set, elevated temperature (37°C) PMID:18780730
- COF1: conditional, classical genetics, elevated temperature (37°C), loss of viability; delayed by 1M sorbitol PMID:10231390
- BEM2 (GTPase-activating protein BEM2): null, classical genetics, elevated temperature (36°C) PMID:7962098; null, systematic mutation set, elevated temperature (37°C) PMID:16598687; null, homozygous diploid, systematic mutation set, elevated temperature (37°C) PMID:18780730; 1 more
- AIM46: overexpression, systematic mutation set, elevated temperature (39°C), exacerbates toxicity PMID:27693355
- PEX12: null, homozygous diploid, systematic mutation set, elevated temperature (37°C) PMID:18780730
- FYV8: null, homozygous diploid, systematic mutation set, elevated temperature (37°C) PMID:18780730
- RPN12: conditional, classical genetics, elevated temperature (37°C) PMID:1563492
- AFG2: conditional, classical genetics, elevated temperature (37°C) PMID:12006565
- SPC24: conditional, classical genetics, elevated temperature (33°C) PMID:11179222; conditional, classical genetics, elevated temperature (37°C) PMID:11952896; conditional, classical genetics, elevated temperature (33°C) PMID:22870406
- VPS4: conditional, classical genetics, elevated temperature (39°C) PMID:7929582; conditional, classical genetics PMID:9155008; null, classical genetics PMID:11329380; 3 more
- GSH1: null, homozygous diploid, systematic mutation set, elevated temperature (37°C) PMID:18780730
- RSC3: conditional, classical genetics, elevated temperature (38°C), growth at 28 deg C; semi-permissive temperature of 35 deg C; unable to grow at 38 deg C PMID:11336698; conditional, classical genetics, elevated temperature (35°C), growth at 28 deg C; unable to grow at 35 deg C PMID:11336698
- DEF1: null, homozygous diploid, systematic mutation set, elevated temperature (37°C) PMID:18780730; null, systematic mutation set, elevated temperature (39°C), strong heat-sensitivity; absence of growth PMID:20398213
- SNF5: null, homozygous diploid, systematic mutation set, elevated temperature (37°C) PMID:18780730; null, classical genetics, elevated temperature (37°C) PMID:20190278
- HFA1: null, homozygous diploid, systematic mutation set, elevated temperature (37°C) PMID:18780730
- SOD1: null, homozygous diploid, systematic mutation set, elevated temperature (37°C) PMID:18780730; null, systematic mutation set, elevated temperature (37°C) PMID:19638689; null, classical genetics, elevated temperature (37°C) PMID:30166576
- SLA2: null, classical genetics, elevated temperature (34°C) PMID:8335689; conditional, classical genetics, elevated temperature (37°C) PMID:8380177; null, homozygous diploid, systematic mutation set, elevated temperature (37°C) PMID:18780730; 1 more
- AHA1: null, classical genetics, elevated temperature (39°C) PMID:12504007; overexpression, classical genetics, elevated temperature (37°C), overexpression results in a severe growth reduction at 37°C PMID:39739753
- RPI1: null, classical genetics PMID:1649384
- JID1: null, homozygous diploid, systematic mutation set, elevated temperature (37°C) PMID:18780730
- GET4: null, classical genetics, elevated temperature (38°C) PMID:23285234
- MES1: conditional, classical genetics, elevated temperature (36°C) PMID:5377463
- TOM5: null, classical genetics, elevated temperature (37°C) PMID:15701639; null, homozygous diploid, systematic mutation set, elevated temperature (37°C) PMID:18780730; null, systematic mutation set, elevated temperature (39°C), strong heat-sensitivity; absence of growth PMID:20398213
- MDJ1: conditional, classical genetics, elevated temperature (37°C), no growth PMID:8168133; null, homozygous diploid, systematic mutation set, elevated temperature (37°C) PMID:18780730
- YDJ1: reduction of function, classical genetics, elevated temperature (37°C) PMID:1527016; null, classical genetics PMID:1473150; null, classical genetics, elevated temperature (37°C) PMID:18056469; 5 more
- PIN2: null, homozygous diploid, systematic mutation set, elevated temperature (37°C) PMID:18780730
- PMP3: null, systematic mutation set, elevated temperature (39°C), weak heat-sensitivity; formation of smaller colonies than WT PMID:20398213
- NEO1: conditional, classical genetics, elevated temperature (37°C) PMID:20477991
- MRPL13: null, homozygous diploid, systematic mutation set, elevated temperature (37°C) PMID:18780730
- CPS1: null, systematic mutation set, elevated temperature (39°C), medium heat-sensitivity PMID:20398213
- MDH1: reduction of function, classical genetics, YPD | elevated temperature (35°C) PMID:27989324
- OLE1: conditional, classical genetics, elevated temperature (37°C) PMID:1955472; conditional, classical genetics, elevated temperature (34°C), slow growth at 34°C without oleic acid supplementation PMID:36368908
- GIS3: null, systematic mutation set, elevated temperature (37°C) PMID:19638689
- TUB1: null, heterozygous diploid, systematic mutation set, elevated temperature (37°C) PMID:18780730
- HRP1 (Hrp1p): reduction of function, classical genetics, restrictive temperature (37°C) PMID:17194212; reduction of function, classical genetics, elevated temperature (37°C) PMID:18343812; reduction of function, classical genetics, elevated temperature (37°C) PMID:36315099
- OCH1 (initiation-specific alpha-1,6-mannosyltransferase): null, homozygous diploid, systematic mutation set, elevated temperature (37°C) PMID:18780730; null, systematic mutation set, elevated temperature (37°C) PMID:19638689; null, systematic mutation set, elevated temperature (39°C), strong heat-sensitivity; absence of growth PMID:20398213; 1 more
- RRN9: conditional, classical genetics, elevated temperature (36°C) PMID:1871118
- PAT1: null, systematic mutation set, elevated temperature (37°C) PMID:16598687; null, homozygous diploid, systematic mutation set, elevated temperature (37°C) PMID:18780730; null, systematic mutation set, elevated temperature (37°C) PMID:19638689
- BUD31: null, homozygous diploid, systematic mutation set, elevated temperature (37°C) PMID:18780730; null, systematic mutation set, elevated temperature (37°C) PMID:19638689; null, systematic mutation set, elevated temperature (39°C), strong heat-sensitivity; absence of growth PMID:20398213; 1 more
- IES3: null, homozygous diploid, systematic mutation set, elevated temperature (37°C) PMID:18780730
- MCT1: null, homozygous diploid, systematic mutation set, elevated temperature (37°C) PMID:18780730
- GUP1: null, classical genetics, elevated temperature (37°C), temperature sensitive, reaching mid-log phase 4 hours after wt PMID:10747858; null, classical genetics, glucose (2%) | elevated temperature (37°C) PMID:17042752; null, classical genetics, glycerol (2%) | elevated temperature (37°C), pronounced temperature sensitivity on the nonfermentable carbon source glycerol PMID:17042752; 1 more
- MTR10: conditional, large-scale survey, elevated temperature (37°C), no growth PMID:18439903
- KAP123: null, homozygous diploid, systematic mutation set, elevated temperature (37°C) PMID:18780730; null, classical genetics, restrictive temperature (39°C) PMID:19930464; null, classical genetics, restrictive temperature (37°C) PMID:19930464
- IPL1: conditional, classical genetics, elevated temperature (34°C), inviable at 34°C and above PMID:16143104; conditional, classical genetics, elevated temperature (33°C), slow growth PMID:20483956; conditional, classical genetics, elevated temperature (34°C) PMID:22870406; 1 more
- BFR1: null, homozygous diploid, systematic mutation set, elevated temperature (37°C) PMID:18780730
- RFA1: reduction of function, classical genetics, elevated temperature (37°C) PMID:7969128; conditional, classical genetics, elevated temperature (37°C) PMID:9539419; conditional, classical genetics, elevated temperature (37°C) PMID:29358048
- TIM44: conditional, classical genetics, elevated temperature (37°C) PMID:9687491; conditional, classical genetics, elevated temperature (37°C) PMID:18400944; conditional, large-scale survey, elevated temperature (32°C), no growth PMID:18439903
- POG1: overexpression, systematic mutation set, elevated temperature (39°C), exacerbates toxicity PMID:27693355
- CDC27: conditional, classical genetics, elevated temperature (36°C) PMID:8620535; conditional, classical genetics, elevated temperature (36°C) PMID:17248617
- LDB19: null, classical genetics, elevated temperature (37°C), temperature sensitivity is rescued by 1 M sorbitol PMID:9559547; null, homozygous diploid, systematic mutation set, elevated temperature (37°C) PMID:18780730; null, systematic mutation set, elevated temperature (39°C), medium heat-sensitivity PMID:20398213; 1 more
- ECO1: conditional, classical genetics, elevated temperature (37°C) PMID:9990855; conditional, classical genetics, elevated temperature (37°C) PMID:9990856; conditional, classical genetics, elevated temperature (37°C) PMID:19948494; 3 more
- SPT10: null, homozygous diploid, systematic mutation set, elevated temperature (37°C) PMID:18780730
- PHO2: null, homozygous diploid, systematic mutation set, elevated temperature (37°C) PMID:18780730
- DPB11: conditional, classical genetics, elevated temperature (37°C) PMID:12865298; conditional, classical genetics, elevated temperature (37°C) PMID:21130053
- RPL27A: null, homozygous diploid, systematic mutation set, elevated temperature (37°C) PMID:18780730
- SEC59: conditional, classical genetics, elevated temperature (37°C), suppressed by the addition of 1M sorbitol PMID:17397129
- YKT6: conditional, classical genetics, elevated temperature (37°C) PMID:10591633; conditional, large-scale survey, elevated temperature (37°C), no growth PMID:18439903
- RSA3: null, homozygous diploid, systematic mutation set, elevated temperature (37°C) PMID:18780730
- MRPL40: null, homozygous diploid, systematic mutation set, elevated temperature (37°C) PMID:18780730
- URA3: reduction of function, classical genetics, elevated temperature (40°C) PMID:26116212
- TIM10: conditional, classical genetics, elevated temperature (37°C) PMID:9430585; conditional, classical genetics, elevated temperature (37°C) PMID:12391147; conditional, classical genetics, elevated temperature (37°C) PMID:19037098
- GTR1: null, classical genetics, elevated temperature (37°C) PMID:16143306; null, homozygous diploid, systematic mutation set, elevated temperature (37°C) PMID:18780730; null, systematic mutation set, elevated temperature (37°C) PMID:19638689
- YHK8: null, systematic mutation set, elevated temperature (39°C), weak heat-sensitivity; formation of smaller colonies than WT PMID:20398213
- RIB4: null, systematic mutation set, elevated temperature (37°C) PMID:16598687; null, homozygous diploid, systematic mutation set, elevated temperature (37°C) PMID:18780730
- MIP1: conditional, classical genetics, elevated temperature (37°C) PMID:25462018; reduction of function, classical genetics, elevated temperature (37°C) PMID:26077851
- RPB7: conditional, classical genetics, elevated temperature (37°C) PMID:18056993; null, heterozygous diploid, systematic mutation set, elevated temperature (37°C) PMID:18780730
- RPL14A: null, homozygous diploid, systematic mutation set, elevated temperature (37°C) PMID:18780730; null, systematic mutation set, elevated temperature (39°C), weak heat-sensitivity; formation of smaller colonies than WT PMID:20398213
- MRPL7: null, homozygous diploid, systematic mutation set, elevated temperature (37°C) PMID:18780730
- PAP1: conditional, classical genetics, elevated temperature (30°C) PMID:10611239; conditional, classical genetics, semi-permissive temperature (33°C) PMID:19324962
- VPS16: null, homozygous diploid, systematic mutation set, elevated temperature (37°C) PMID:18780730; null, systematic mutation set, elevated temperature (37°C) PMID:19638689; null, systematic mutation set, elevated temperature (39°C), strong heat-sensitivity; absence of growth PMID:20398213
- UBP10: null, classical genetics, elevated temperature (37°C) PMID:11076031
- YDR248C (gluconokinase): null, systematic mutation set, elevated temperature (39°C), weak heat-sensitivity; formation of smaller colonies than WT PMID:20398213
- STH1: null, heterozygous diploid, systematic mutation set, elevated temperature (37°C) PMID:18780730
- SMC2 (condensin subunit SMC2): conditional, classical genetics, elevated temperature (37°C) PMID:7698648
- HTZ1: null, homozygous diploid, systematic mutation set, elevated temperature (37°C) PMID:18780730
- OCA6 (protein-tyrosine-phosphatase): null, homozygous diploid, systematic mutation set, elevated temperature (37°C) PMID:18780730
- PIH1: null, classical genetics PMID:15670595; null, homozygous diploid, systematic mutation set, elevated temperature (37°C) PMID:18780730
- CDC12: conditional, classical genetics, elevated temperature (36°C) PMID:17248617; conditional, classical genetics, elevated temperature (34°C) PMID:31990274
- BUD6 (formin-mediated actin nucleation enhancer): null, classical genetics, elevated temperature (37°C) PMID:9247651; null, classical genetics, elevated temperature (37°C) PMID:23671312
- RPO31: conditional, classical genetics, elevated temperature (37°C) PMID:2841184; reduction of function, classical genetics, restrictive temperature (37°C) PMID:33148458; reduction of function, classical genetics, restrictive temperature (37°C), no growth PMID:33148458
- CTF19: null, homozygous diploid, systematic mutation set, elevated temperature (37°C) PMID:18780730
- LRP1 (Lrp1p): null, classical genetics, elevated temperature (39°C) PMID:12421302; null, classical genetics, elevated temperature (38°C) PMID:18314501; null, homozygous diploid, systematic mutation set, elevated temperature (37°C) PMID:18780730; 2 more
- BIO4: overexpression, systematic mutation set, elevated temperature (39°C), exacerbates toxicity PMID:27693355
- COX6: null, homozygous diploid, systematic mutation set, elevated temperature (37°C) PMID:18780730
- MIR1: null, homozygous diploid, systematic mutation set, elevated temperature (37°C) PMID:18780730
- MFT1: null, homozygous diploid, systematic mutation set, elevated temperature (37°C) PMID:18780730; null, systematic mutation set, elevated temperature (37°C) PMID:19638689; null, systematic mutation set, elevated temperature (39°C), strong heat-sensitivity; absence of growth PMID:20398213
- ASA1: conditional, classical genetics, elevated temperature (34°C) PMID:21552543
- CHS5: null, classical genetics, elevated temperature (37°C) PMID:16498409; null, homozygous diploid, systematic mutation set, elevated temperature (37°C) PMID:18780730
- MRE11: null, homozygous diploid, systematic mutation set, elevated temperature (37°C) PMID:18780730
- VPS38: null, systematic mutation set, elevated temperature (39°C), weak heat-sensitivity; formation of smaller colonies than WT PMID:20398213
- TRS33: null, systematic mutation set, elevated temperature (37°C) PMID:19638689; null, systematic mutation set, elevated temperature (39°C), medium heat-sensitivity PMID:20398213
- TAP42 (Tap42p): conditional, classical genetics, elevated temperature (37°C) PMID:12820961
- UFD1: conditional, classical genetics, elevated temperature (37°C) PMID:26365526
- PRE9: null, homozygous diploid, systematic mutation set, elevated temperature (37°C) PMID:18780730; null, systematic mutation set, elevated temperature (37°C) PMID:19638689; null, systematic mutation set, elevated temperature (39°C), strong heat-sensitivity; absence of growth PMID:20398213
